# combined or isolated pituitary growth hormone deficiency 7

Organism: Drosophila melanogaster
Source: Alliance of Genome Resources disease annotations
Evidence codes: IEA electronic annotation

A combined pituitary hormone deficiency that has material basis in compound heterozygous mutation in the RNPC3 gene on chromosome 1p21.

Associated genes (1):
- CG44249 (uncharacterized protein): implicated via orthology, IEA based on RNPC3 (Hsa)

Identifier: DOID:0061016
Synonyms: CPHD7; IGHD5; isolated growth hormone deficiency, type 5; isolated growth hormone deficiency type V; RNPC3-related disorder
Parent terms: is a autosomal recessive disease; is a isolated growth hormone deficiency; is a combined pituitary hormone deficiency
